Set: Temsirolimus-Down Sars-Cov-2-S3-2
Species: Homo sapiens
Database: Enrichr library Enrichr Users Contributed Lists 2020
Set type: gene lists contributed by users
Resource: https://maayanlab.cloud/Enrichr

Up-regulated or higher (44):
ACLY AMPD3 ASS1 BIRC3 BST2 CD82 CDCP1 CFB CTSC CXCL16 DRAM1 DTX3L EPB41L3 EPSTI1 FN1 GLRX HERC6 ICAM1 IFI35 IFI44 IFI44L IFIH1 IFIT1 IFIT1B IFIT3
IFITM2 IFITM3 IRF7 ISG15 LAMP3 LIF LYN MX1 MX2 PDZK1IP1 PLSCR1 PML PPIF SAMD9L SAMHD1 SDC4 SGPP2 SHB XAF1
